# Slc5 family of sodium-dependent solute transporters (SLC5)

Organism: Drosophila melanogaster
Source: FlyBase gene groups

Members (15):
- bumpel (brother of rumpel)
- CG10444 (uncharacterized protein)
- CG2187 (uncharacterized protein)
- CG31262 (uncharacterized protein)
- CG31668 (uncharacterized protein)
- CG32669 (uncharacterized protein)
- CG33124 (uncharacterized protein)
- CG5687 (uncharacterized protein)
- CG7720 (uncharacterized protein)
- ChT (Choline transporter)
- kumpel (kin of rumpel)
- rumpel (rumpel)
- salt (salty dog)
- SLC5A11 (Sodium/solute co-transporter-like 5A11)
- Smvt (Sodium-dependent multivitamin transporter)

Identifier: FBgg0000681
Parent terms: subgroup of Transmembrane carrier proteins (SLC)
